OSR1 (odd-skipped related transcription factor 1)
Homo sapiens, ChEA3 tissue library, all tissues

Content: genes co-expressed with the factor in samples of this tissue

Co-expressed genes (300):
CCDC80, ADAMTSL1, MXRA8, EFEMP2, SLIT3, HEG1, EHD2, CD248, PTGIS, FBLN2, LMNA, GAS6, MEOX2, PCOLCE, P4HA2, COL6A1, SRPX, FBN1, ADGRA2, VASN, DDR2, FSTL1, COL16A1, RAB11FIP5, LTBP1,
IGFBP4, EMP1, ZBTB47, LAMB2, FZD1, MRC2, IGFBP6, EMILIN1, OR7E156P, SLC6A10P, SCARF2, COL3A1, LTBP2, LOXL1, TIMP2, C1R, CDH11, CCDC188, COL6A2, MRGPRF, COL1A1, C20orf141, NFATC4, SPANXN5, CFAP144P1,
ADGRD1, PDGFRB, RP11-244K5.6, RP11-798K23.3, SPATA31F1, SRRM5, CAVIN1, RP11-360D2.1, GARIN3, CCDC54, RP11-104H15.12, PRM3, TXNDC2, MFAP4, SPATA31D1, RP11-1379J22.7, SIX1, LAMB1, GARIN6, C10orf120, ADAMTS2, RNF148, PARVA, VEGFC, C20orf173,
KANK2, SLC39A13, SORBS3, TMEM31, HMGB4, PTK7, HLA-F, MMP2, CTB-134H23.2, COL5A2, FAM187B, OR2H1, QSOX1, GOLGA6L3P, CD151, RNF151, SPATA31F2P, COL5A1, BMP1, GARIN5B, DCN, KRT16P6, PXDN, SERPINH1, KIF2B,
RP11-100G15.12, FKBP10, CREB3L1, ELOA2, CAPZA3, ISLR, CABS1, TNXB, SLC12A4, TNP1, PRM1, UPK3B, RNF133, EVC, RCN3, CCDC185, GOLGA6L22, LAYN, SPACA4, RP11-727F15.14, SPATA31C2, TGFB1I1, MYL9, LAMC1, PRRX1,
CAVIN3, SPATA31A3, RP11-404K5.2, TWIST2, RP11-566K19.9, RP11-526D8.7, NID2, GTSF1L, OR7E104P, LGALS1, C1S, TBX2, TBC1D28, TRIM42, FILIP1L, NGF, AC130709.1, PDLIM4, SPATA31E1, TMEM191C, OLFML1, TMCO2, PRR30, DUSP21, NPIPB6,
OR7E101P, PRRX2, GOLGA6C, SYDE1, RECK, LOX, DRICH1, SEPTIN4, NT5E, TMCO5B, RP11-578F21.4, PRSS37, GOLGA6L10, COPZ2, RP11-15B24.3, GARIN1B, RNASEH1P2, TMPRSS4, COL6A3, ATP2B4, SPEG, RRAS, MYO1C, RP11-457D20.2, LRP1,
TTLL8, ADAM33, H1-7, GOLGA6B, FBLN5, RP11-266L9.3, RP11-384K6.6, MROH5, ARHGEF17, SPATA31D5P, RP11-613H2.1, PAMR1, LAMA4, SPATA20, PCDHGA12, ACTL7B, JCAD, CKAP4, MARVELD1, CTC-441N14.4, CBY2, SPATA31A1, RP11-566K19.5, PCSK4, FN1,
PODN, SPMAP1, UPK1B, SHC1, HOMER2P1, LRRC37A6P, SPATA31C1, AFAP1, RP11-114H24.2, RP11-632K20.6, TSPAN4, GOLGA6L5P, PDLIM7, DAB2, DNAJB8, MYLK, PPP1R2C, LOXL2, RTP5, C21orf140, TSKS, THBS3, GOLGA6D, U51561.1, OXCT2P1,
LPAR1, GOLGA6L6, CLMP, AC009336.19, TMEM191B, NPIPB7, TMEM191A, SSC5D, H1-9P, TSSK6, GPC1, RP11-98J23.1, TSPAN9, RP11-486O13.5, RP11-1023L17.2, PRNT, ACKR4, LELP1, GALNT5, FRMD6, RP11-823P9.3, GOLGA6L7, KIRREL1, ITGBL1, CYBRD1,
LRRN4, OSR2, SPATA3, LTBP4, POFUT2, GTF2IP20, FAM209A, SOFU1, FSCB, TBATA, TBC1D3F, FBLN1, GOLGA2P6, SPANXN1, ADAMTS9, LMNTD2, ADAM6, SPZ1, TAGLN, SOD3, HTRA1, B3GNT9, TEX44, SELENOM, CTIF,
CALR3, CRIM1, CCN1, CIMAP1D, COL12A1, HOMER2P2, GTF2IP12, C16orf78, LRTM3, SPPL2C, TMEM119, OGN, FAM209B, RP11-974F13.5, MEDAG, P3H3, IQCF4P, GLT8D2, FNDC8, ADAMTS1, DKK3, TPPP2, ODF1, FKBP9, HSPA1L
